Organism: Homo sapiens
Source: Enrichr library Jensen DISEASES
Set type: genes associated with a disease
Resource: http://diseases.jensenlab.org/

Genes (10):
CLEC2A, FH, FLCN, FNIP1, FNIP2, MAP1LC3C, PKP4, RRAGA, RRAGC, SMCR8

Gene list: Birt-Hogg-Dube syndrome
